Disease: acetyl-coa carboxylase deficiency
Species: Homo sapiens
Database: GenCC gene-disease validity submissions
Identifier: MONDO:0013493

Genes (1):
- ACACA (acetyl-CoA carboxylase alpha): limited (autosomal recessive, Ambry Genetics); moderate (autosomal recessive, PanelApp Australia) PMID:10677481 PMID:16717184
